GO term: chromatin binding
Species: Candidozyma auris
Database: Gene Ontology annotations
Description: Binding to chromatin, the network of fibers of DNA, protein, and sometimes RNA, that make up the chromosomes of the eukaryotic nucleus during interphase.
Identifier: GO:0003682
Parent terms: is a binding
Child terms with annotated genes: chromatin DNA binding (2); nucleosome binding (4); euchromatin binding (1)
Aspect: molecular function
Evidence codes: IEA electronic annotation

Genes annotated directly: enables, IEA (25):
CJI97_000707, CJI97_000751, B9J08_000880, B9J08_000628, CJI97_003200, CJI97_004086, CJI97_000378, CJI97_001661, B9J08_002137, CJI97_003130, B9J08_001675, CJI97_004279, CJI97_000880, B9J08_005418, CJI97_003031, CJI97_001513, B9J08_005515, CJI97_002474, B9J08_004875, B9J08_000570, B9J08_003467, CJI97_000941, CJI97_000256, CJI97_003269, CJI97_003071

Further genes annotated to more specific terms (6):
B9J08_004806 B9J08_000704 B9J08_000045 CJI97_000051 B9J08_005508 B9J08_000762
